# ZNF443 (zinc finger protein 443)

Organism: Homo sapiens
Source: ChEA3 tissue library, retina
Content: genes co-expressed with the factor in samples of this tissue

Co-expressed genes (300):
ZNF833P, ZNF180, ZNF260, ZNF227, ZNF781, ZNF700, ZNF146, ZNF112, RP11-15H20.8, CTC-325H20.7, ZNF887P, RBM39, PAXBP1, ZNF607, ZNF738, RBMX, SUGP2, BRWD3, ZNF417, ZNF551, ZNF550, SMAD4, RP11-420K14.6, ZNF627, ZNF682,
LTN1, MBTD1, ZNF737, THOC1, ZNF841, ZNF254, ZNF711, ZNF24, PAFAH1B1, COIL, SRSF1, SPIN3, SPIN4, BNIP3P9, LUC7L3, BNIP3P27, ZNF586, ZFP30, ZNF211, SMIM17, ZNF730, ZNF491, BNIP3P17, DDX17, SCML2,
ZNF420, ZNF69, ZIK1, TCP11X2, PHF6, OFD1, ZNF594, ZNF799, RP11-420K14.2, ZIC3, ZNF763, ZNF337, ADNP, ZNF776, CCP110, ZNF528, YPEL1, INTS6L, KDM6A, EWSR1, MMD, UBA2, ZNF559-ZNF177, ZNF606, SRSF6,
ANP32A, OGT, CTD-3018O17.5, ZMAT1, MTMR4, HMGN1, ZNF507, ZNF559, ZNF253, C21orf91, DPY19L3, CRKL, DDX5, NUDT21, ZNF45, CBX1, GOLGA6L9, SUMO2, ZNF708, HNRNPA2B1, ZNF558, POLI, SLC7A3, ZNF20, ZNF461,
ZNF350, CH17-258A22.4, CEP95, GABPA, RAB11FIP1P1, DLG3, RP11-255H23.2, TTC3, MSL1, ZNF266, ZNF136, RNF138, ZKSCAN2, ZNF207, ZNF823, LIG3, MSI2, RP11-242D8.2, RP11-258C19.4, DNMT3B, LRRC37B, RP11-420K14.3, SS18L1, HDX, ZNF302,
NOL4, WSB1, ZNF232, PRPSAP2, ZFP1, RP11-835E18.4, SMARCE1, KIAA0753, NUDT11, GABPB1, MAGEE2, ZNF286A, DCAF7, SKA2, ZNF134, H3-3A, ZNF137P, HNRNPA3, CTCF, ZSCAN29, ZNF397, RAB28P5, PARP16, POLG2, THOC2,
NOL11, KIZ, CTDSPL2, ILF3, RAD21, SPAG9, RPL7AP10, MIB1, SRSF10, RP5-981L23.2, ZNF577, SON, DCTN5, NXF2B, RIBC2, MKS1, TP53BP1, ZNF235, ZNF43, ZNF532, RBM41, POLR3F, JADE3, VEZF1, NONO,
HNRNPK, CTD-2542C24.3, ZBTB14, IGLV5-52, ZNF878, LRRC37A4P, GPRASP3, BNIP3P24, ARK2C, ZNF749, RGL4, IPO5P1, PAK5, RBM12, CARD8, STX16-NPEPL1, ZNF846, PCDH19, CASC3, CTPS2, HEATR6, ZNF175, ZNF222, ATAD5, KIAA0408,
RBM25, ZIM2, RP4-669P10.19, CECR2, DDX39B, AC074141.3, ZNF154, CNOT6, DACH2, CRNKL1, ATRX, TCF12, ZNF565, SRSF2, ULK2, GTF2IP4, MIS12, BNIP3P26, SETD6, RAE1, MEAF6, VN1R108P, INSM1, TMEM121B, ZNF418,
PIAS1, ZNF304, H2BW2, USP43, RELCH, ZNF404, KLHL14, RPS23P10, CD24, ZBTB33, RSPH14, CLK1, TTI1, DGCR8, TRA2A, MORC3, CTC-360J11.4, ZCCHC18, USP10, SNX6P1, TARDBP, RNFT1, TCEAL7, CENPV, ZNF849P,
CGGBP1, MAGOH2P, UBXN7, HNRNPA1, ACYP1, RPRD1A, IGF2BP1, HTATSF1, ZNF671, CDH20, SRSF11, ZFP90, ZNF182, SRSF5, DDX42, ZNF709, ZNF778, PBX4, IREB2, SUZ12P1, TMSB15A, PAK3, NINL, MYEF2, TEX14BP,
ARGLU1, YWHAE, LYSMD4, HMGB3, CALM2, NCBP3, ZNF664, BLM, VN1R83P, MTCYBP21, PPM1D, SMC1A, HNRNPDL, NUP62CL, MAGEA8, STMN1, AC006116.22, CTD-2027I19.2, RP11-266L9.6, RHBDL3, C2CD5, RP11-673C5.1, TAF9B, HSDL1, TMSB15B
